OMEPRAZOLE
Homo sapiens, DGIdb

Targets (35):
- ABCB1 (ATP binding cassette subfamily B member 1): PharmGKB
- ADAMTSL4-AS1 (ADAMTSL4 antisense RNA 1): DTC
- AHR (aryl hydrocarbon receptor): PharmGKB
- ATP4A (ATPase H+/K+ transporting subunit alpha): inhibitor; ChEMBL, GuideToPharmacology, TEND, TdgClinicalTrial
- ATP4B (ATPase H+/K+ transporting subunit beta): inhibitor; ChEMBL
- BAZ2B (bromodomain adjacent to zinc finger domain 2B): DTC
- CBX1 (chromobox 1): DTC
- CLCN2 (chloride voltage-gated channel 2): activator; GuideToPharmacology
- CSF2 (colony stimulating factor 2): NCI
- CXCL8 (C-X-C motif chemokine ligand 8): NCI
- CYP1A2 (cytochrome P450 family 1 subfamily A member 2): DTC, PharmGKB
- CYP2C19 (cytochrome P450 family 2 subfamily C member 19): DTC, FDA
- CYP2C9 (cytochrome P450 family 2 subfamily C member 9): DTC
- CYP2D6 (cytochrome P450 family 2 subfamily D member 6 (gene/pseudogene)): DTC
- CYP3A4 (cytochrome P450 family 3 subfamily A member 4): DTC, PharmGKB
- CYP3A5 (cytochrome P450 family 3 subfamily A member 5): PharmGKB
- EHMT2 (euchromatic histone lysine methyltransferase 2): DTC
- G6PD (glucose-6-phosphate dehydrogenase): NCI
- GSTP1 (glutathione S-transferase pi 1): NCI
- HDC (histidine decarboxylase): NCI
- HEXB (hexosaminidase subunit beta): NCI
- HPGD (15-hydroxyprostaglandin dehydrogenase): DTC
- HSPB1 (heat shock protein family B (small) member 1): DTC
- KDM4A (lysine demethylase 4A): DTC
- KDM4E (lysine demethylase 4E): DTC
- MAPT (microtubule associated protein tau): DTC
- NFE2L2 (NFE2 like bZIP transcription factor 2): DTC
- NR1I2 (nuclear receptor subfamily 1 group I member 2): PharmGKB
- PLK1 (polo like kinase 1): DTC
- SLC22A6 (solute carrier family 22 member 6): PharmGKB
- SLC22A8 (solute carrier family 22 member 8): PharmGKB
- TAC1 (tachykinin precursor 1): NCI
- TNF (tumor necrosis factor): NCI
- VDR (vitamin D receptor): DTC
- VIP (vasoactive intestinal peptide): NCI
